Phenotype: decreased insulin secretion
Species: Rattus norvegicus
Database: Rat Genome Database, Mammalian Phenotype annotations
Description: reduction in the production or release of the hormone secreted by beta cells of the pancreas that promotes glucose utilization, protein synthesis, and the formation and storage of neutral lipids
Identifier: MP:0003059
Synonyms: reduced insulin secretion
Parent terms: is a abnormal insulin secretion

Genes whose perturbation gives this phenotype (3):
- Abcc8 (ATP binding cassette subfamily C member 8): PMID:30616503
- Wfs1 (wolframin ER transmembrane glycoprotein): PMID:29976929
- Tbc1d1 (TBC1 domain family member 1): PMID:28177704
